# B-Cell Lymphoma

Organism: Homo sapiens
Source: Enrichr library GeDiPNet 2023
Set type: genes associated with a disease
Resource: http://gedipnet.bicnirrh.res.in/

Genes (39):
ADA, ATM, BCL10, BCL6, BIRC3, BTNL2, CASP10, CCND1, CSF3, EAF2, EZH2, FAS, FASLG, FBXW8, FOXP1, IGH, IKZF3, IL2RA, JAK3, KALRN, MALT1, MGAT5, MIR143, MIR145, NBN,
NCOA5, NRAS, PRKCD, PTGS2, PTPN1, RASGRP1, SOCS1, TNFAIP3, TP53, TSBP1-AS1, VMP1, XPO1, ZBTB46, ZMIZ1
